PDPK2P (3-phosphoinositide dependent protein kinase 2, pseudogene)
Homo sapiens, KEA3, ARCHS4.coexp library

Content: genes co-expressed with the kinase across public RNA-seq samples

Co-expressed genes (300):
CEACAM20, ANKRD62P1, TNRC18, SAXO1, TP53TG3, PCNX3, BCL2L10, GNA14, NLRP11, MED13, UBR4, ACIN1, SNX18P26, PARGP1, CSPG4P11, BTG4, ZSWIM8, SPTLC1P1, ZNF646, R3HDM2, ZFP41, ADAM12, PRSS51, SETD1B, NFAT5,
TRIM77, GPR79P, TUBB8P9, SMG1P7, TPRXL, SSU72L3, PKD1P1, NUTM2A, SNX18P3, BIRC6, DPPA3, JRK, EP400, KIAA1614, PDE8B, NUTM2B, MGAM2, BMP15, KHDC3L, SEC16B, MLEC, TAF1, AGAP5, PABPN1L, KIZ,
ZNF609, BMS1P7, GDF9, RNF169, NAA11, NLRP13, BMS1P1, NUTM2E, SZT2, CDYL2, TRIOBP, HECTD4, SLC30A5, BMS1P4, ZNF840P, TUBB8, SRCAP, ZP2, DEFB109B, TCL1A, ZP4, ATXN3L, TENT4A, PPP1R2, MSRA,
ANKRD11, ZNRF2P2, TUBBP5, PRIM2, MTMR3, TUBB8P11, ABCC6P1, ZNF839, RBM15, PDZK1P1, ZAR1, BMS1P21, KPNA7, PDXDC2P, TBC1D14, NBPF5P, CDK12, NPIPB3, CTAGE7P, GOLGA8M, OR2A1, OR8G7P, CD99P1, BMS1P2, SH2D4A,
PDPR, GTF2A1L, REC114, FAM220A, FUT4, CASP8AP2, LIMD1, FAM91A1, SLX4, FAM90A12, CLSTN2, PARG, ZNF512, CCDC150P1, NLRP5, AGO2, IGHVII-44-2, POM121, HNRNPU, POLDIP2, PTCHD3P1, MED13L, ACTL8, OR8G3, NUMA1,
H1-8, HNRNPA1P8, DEFB109D, SCAMP1, GEMIN5, SPDYC, BMS1P3, VPS11, SUPT20HL2, PKD1L3, RBBP4P2, BMS1P22, NLRP4, RPL23AP87, TP53TG3C, SMG1, FAM91A3P, IGHEP1, RIC1, ARHGAP11B, NBPF1, BOD1, TRIM77BP, ATXN2L, TMEM247,
HERC2, EIF4ENIF1, ZBTB45P1, DPPA3P2, PARP4P3, EBLN1, CICP14, HERC1, TAOK1, ALX3, SMG1P3, WEE2, CSPG4P10, TECTA, SLC71A3P, GIMD1, OR8G5, CAPN15, CEP164P1, PDPK1, KMT2C, ADAD1, PPP1R9B, NUTM2D, TUBB8P10,
DPPA5, SPEN, TRIO, MICAL2, MC1R, SLC6A5, CHAF1A, LMOD1, SLC6A21P, TINCR, WDFY3, E2F4, CCM2L, MROH1, KMT2D, NBPF12, MPRIP, ARID1A, HCFC1, DUXAP8, CREBBP, CFAP58, UNKL, UNC13C, NLRP9,
BRD2, OR5BK1P, PINK1, FIGLA, HUWE1, SETD1A, TUBB8P7, MAP3K12, OR2C3, PROSER1, TUBB8P4, ZNF518A, OR1N1, NCAPD2P1, FAM13A, PCP4L1, NFATC3, STRIP1, KMT2B, PPP1R2B, TPTEP1, NPIPB5, BEND3P3, TASOR2, KIAA0040,
DOT1L, PFN1P6, DEFB131A, SULT1A3, RPTOR, YTHDF3, UHRF2P1, ZHX3, NBPF6, ZAR1L, PADI6, POLE, SLC25A24P1, CCDC180, MICAL3, ZFAT, EIF4A3P1, DEFB105A, GLUD1P6, SMURF1, MOS, OOSP2, TCF20, ZNF705A, CDK3,
SUPT6H, NCOR2, CERS6, TUBB7P, SVOPL, DNM1P51, ZNF316, MNT, CYP4A26P, SMG1P1, OOEP, ENPP7P4, DNMT1, SYNM, KNOP1P2, UBXN8, BAZ2A, MCM3AP, MKRN6P, ZP3, SMCR8, CCPG1, ZNF629, NANOS1, ALPP,
FOXK1, DUXAP9, IZUMO1R, TRRAP, ACCSL, NEURL4, PCBP2, SEC16A, PDXDC1, EP300, TUBB8B, PPRC1, NAA60, FAM90A24, KRTAP5-2, TET3, LENG8, LMAN1L, POLR2J3, CCDC200, GPR39, SMURF2P1, SRRM2, WASH5P, GFOD3P
